Abnormal Cardiovascular System Morphology MP:0002127
Mus musculus, Enrichr library MGI Mammalian Phenotype Level 4 2024

Set type: genes associated with a phenotype
Resource: http://www.informatics.jax.org/

Genes (51):
Pnpla2, Apela, Edn1, Hoxa3, Vcam1, Scg5, Tbx1, Fbln1, Ntf3, Nos2, Fbn1, Vav3, Rock2, Adipoq, Tnfsf4, Hand1, Shh, Phox2b, Mef2c, Nos3, Osr1, Sos1, Zic3, Dnah11, B9d1,
Med1, Hey2, Ednra, Ckmt2, Ift172, Dnai1, Tbx2, Itga4, Fgf8, Ttn, Cacna1h, Dmd, Htr2b, Tulp4, Xirp1, Rxra, Hdac2, Parva, Ccm2, Aifm1, Hbegf, Gata4, Gbx2, Pdc, Hoxa1,
Gab1
